Organism: Rattus norvegicus
Source: Gene Ontology annotations
Aspect: biological process
Evidence codes: IBA biological aspect of ancestor; IEA electronic annotation; ISO sequence orthology; ISS sequence or structural similarity

Genes annotated directly (6):
- Nrxn2 (neurexin 2): involved in, ISS; IBA; ISO
- Nlgn2 (neuroligin 2): acts upstream of or within, ISO | involved in, ISS; IEA; ISO
- Nrxn1 (neurexin 1): involved in, ISS; IBA; ISO
- Zdhhc12 (zDHHC palmitoyltransferase 12): involved in, ISS; ISO
- Nrxn3 (neurexin 3): involved in, IBA
- Slitrk3 (SLIT and NTRK-like family, member 3): acts upstream of or within, ISO

GO term: gephyrin clustering involved in postsynaptic density assembly
The clustering process in which gephyrin molecules are localized to distinct domains in the postsynaptic density as part of postsynaptic density assembly. Gephyrin is a component of the postsynaptic protein network of inhibitory synapses.
Identifier: GO:0097116
Parent terms: is a protein localization to synapse; part of postsynaptic density assembly
